Organism: Homo sapiens
Source: ChEA3 tissue library, pancreas
Content: genes co-expressed with the factor in samples of this tissue

Co-expressed genes (300):
ZNF805, PTPN4, DYRK1A, ZNF227, RAPGEF6, FNIP1, RGPD8, SETX, FBXW7, PARG, LIN7C, ZZZ3, ZFAND4, USP37, ZNF678, ZNF624, VCPIP1, MIER3, BIRC6, TRIM23, NBAS, ZNF525, ZNF845, SDE2, CSNK1G3,
DMXL1, R3HCC1L, FAM169A, TMEM232, PTEN, AGTPBP1, HECTD1, METTL25, ZNF451, SGTB, TULP4, ZNF510, PDE4D, TTC21B, ELF2, LCORL, MAN1A2, CCNT1, KATNAL1, UBR2, MIB1, RLIM, FBXL3, MGA, PIKFYVE,
OPA1, RP11-557J10.3, ARHGAP5, ZNF460, RALGAPA1, OTULIN, SLF2, EML5, ZNF407, KLHL11, ZYG11B, ICE1, HBS1L, ZNF721, ZNF304, TRMO, RELCH, RO60, DDX6, GPBP1, ZNF776, OMA1, CEP44, BBS9, ZNF141,
KLHL28, CARNMT1, ZNF799, WDR47, MPHOSPH9, KDM4C, CCDC7, ZDHHC17, SNX13, AL109923.1, MARCHF7, EXOC8, ZNF644, ULK4, ZNF543, ZNF417, KLHL8, ZNF491, WRN, PEX1, RELL1, FBXL4, TRAPPC13, TMEM170B, CYLD,
CHD9, ZNF267, DOP1A, VPS50, EPS15, ATF2, RNGTT, HAPSTR1, METTL15, STAT4, SENP6, UBE3A, STAG1, CCSER1, ZNF625, RMND5A, PIK3C2A, ZNF430, SRFBP1, ZNF148, SLC9C1, TBCEL, MSANTD4, NCOA2, XPO4,
RC3H1, PPP4R2, ERCC6L2, CRNKL1, CEP120, SPAST, CEP85L, ZNF91, RABEP1, ZNF570, HERC1, ING3, TUBGCP5, CHIC1, BRAP, CTD-3092A11.1, ZNF568, RAB30, ZFY, ZNF461, MATR3, SYNE1, ZNF708, NEK4, SHLD2,
PRKD3, USP25, OSBPL8, ZFX, DCUN1D4, WAPL, ACAP2, ATAD2B, RAB21, FOXN2, TAS2R30, RBM15, H4C5, ZNF41, HIPK3, PHF3, ZBTB11, PHC3, MAP3K4, EVI5, PALS2, RLF, AP4E1, KIAA1586, NSUN3,
ZNF14, ATRNL1, PTAR1, ZNF418, ZNF197, WDR17, CDYL, NAA30, VPS8, SP4, NSFP1, SLAIN1, DICER1, SPATA31G1, CNOT6L, ATP6V1A, USP45, SLC8A1, ZMYM2, BRWD1, ZSCAN12, ZNF28, AKAP10, SP3, POMK,
ZNF483, MFSD8, XRN1, BZW1P2, SMU1, ZNF81, ATP1B1P1, TBC1D19, ASTE1, RC3H2, RP11-403I13.4, TMPPE, NSD1, RANBP6, GPATCH11, STRN3, SENP5, ZNF25, STPG2, SMARCA5, LRBA, LINS1, ZNF184, ZNF441, OBI1,
UBE2W, RP11-255H23.2, ZNF782, DNAH14, RAB33B, MCM9, STAM2, ZNF595, ZNF79, NEK1, BRWD3, POLK, PANK3, PPP4R3A, VPS54, LIN54, MED13, FGFR1OP2, RNF169, SMG1P6, FBXO38, PRDM5, PRMT9, ZNF586, KBTBD8,
SMG1P3, TTC33, KAT14, ZNF420, TRDMT1, CCSAP, ZNF638, ANKRD13C, FSD1L, ZBTB41, MTMR9, RANBP2, BTAF1, CSNK1G1, THUMPD1, MAP2K4, PRKCE, ZRANB1, ZNF329, TRAPPC8, ANKAR, DENND4C, HELQ, INO80D, ZBTB10,
TRAPPC11, LNPK, CDC5L, EFL1P1, WDR20, GIN1, MCTP2, MIER1, RGS22, RASA2, RBM39, PRKAR1A, ZSCAN29, BACH1, EAF1, PIK3C3, BTBD10, CLASP2, PAFAH1B2, ZNF112, AFTPH, RNF19A, SMG1P5, ZXDA, DUSP19

Transcription factor: ZNF484 (zinc finger protein 484)
